# muscle structure development (GO:0061061)

Organism: Danio rerio
Source: FishEnrichr library GO Biological Process GeneRIF
Set type: genes linked to the term through PubMed papers that mention both

Genes (12):
cavin1b gpc4 notch1a qkia ren serpine1 smyd1a tpm3 wls wnt5b wnt9a wwtr1
